pontocerebellar hypoplasia type 16
Danio rerio, Alliance of Genome Resources disease annotations

A pontocerebellar hypoplasia characterized by hypotonia and severe global developmental delay apparent from early infancy that has material basis in homozygous or compound heterozygous mutation in the MINPP1 gene on chromosome 10q23.2.

Identifier: DOID:0112333
Synonyms: PCH16
Parent terms: is a autosomal recessive disease; is a pontocerebellar hypoplasia
Evidence codes: IEA electronic annotation

Associated genes (2):
- minpp1a (multiple inositol-polyphosphate phosphatase 1a): implicated via orthology, IEA based on MINPP1 (Hsa)
- minpp1b (multiple inositol-polyphosphate phosphatase 1b): implicated via orthology, IEA based on MINPP1 (Hsa)
